Gene list: preneoplastic
Species: Homo sapiens
Database: Harmonizome dataset GeneRIF Biological Term Annotations
Set type: biological term
Association: gene-biological term associations from literature-supported statements describing functions of genes
Measurement: association by literature curation

Genes (31):
- KRT18 (keratin 18)
- BUB1B (BUB1 mitotic checkpoint serine/threonine kinase B)
- MUC2 (mucin 2, oligomeric mucus/gel-forming)
- IRS2 (insulin receptor substrate 2)
- BRCA1 (BRCA1 DNA repair associated)
- TFF2 (trefoil factor 2)
- MUC5AC (mucin 5AC, oligomeric mucus/gel-forming)
- DAB2 (DAB adaptor protein 2)
- PTGS2 (prostaglandin-endoperoxide synthase 2)
- ERBB2 (erb-b2 receptor tyrosine kinase 2)
- MUC1 (mucin 1, cell surface associated)
- IGFBP5 (insulin like growth factor binding protein 5)
- IGF1 (insulin like growth factor 1)
- PTEN (phosphatase and tensin homolog)
- RUNX3 (RUNX family transcription factor 3)
- MYC (MYC proto-oncogene, bHLH transcription factor)
- PMS2 (PMS1 homolog 2, mismatch repair system component)
- GPC3 (glypican 3)
- RHOA (ras homolog family member A)
- EGFR (epidermal growth factor receptor)
- TMEFF2 (transmembrane protein with EGF like and two follistatin like domains 2)
- BIRC5 (baculoviral IAP repeat containing 5)
- TP53 (tumor protein p53)
- SPP1 (secreted phosphoprotein 1)
- GKN3P (gastrokine 3, pseudogene)
- TP63 (tumor protein p63)
- IGDCC4 (immunoglobulin superfamily DCC subclass member 4)
- DAPK1 (death associated protein kinase 1)
- PDPN (podoplanin)
- TNF (tumor necrosis factor)
- CDKN2A (cyclin dependent kinase inhibitor 2A)
